Bacillus cereus ATCC 14579: curated Gene Ontology annotations
Source: UniProt-GOA
Evidence codes: EXP inferred from experiment; IDA direct assay; IGC genomic context; IPI physical interaction; ISS sequence or structural similarity

bacterial nucleoid (cellular component, GO:0043590)
- cshA (DEAD-box ATP-dependent RNA helicase CshA): located in, ISS

catalytic complex (cellular component, GO:1902494)
- fabI (Enoyl-[acyl-carrier-protein] reductase [NADH] FabI): part of, IDA PMID:20800575

cytoplasm (cellular component, GO:0005737)
- rbgA (Ribosome biogenesis GTPase A): located in, ISS

extracellular region (cellular component, GO:0005576)
- colA (Collagenase ColA): located in, EXP PMID:27588686

membrane (cellular component, GO:0016020)
- tspO (Tryptophan-rich protein TspO): located in, IDA PMID:25635100

ATP synthesis coupled electron transport (biological process, GO:0042773)
- qoxA (Quinol oxidase subunit 2): involved in, IDA PMID:12805383

L-tryptophan catabolic process (biological process, GO:0006569)
- kynB (Kynurenine formamidase): involved in, IGC PMID:14592712

cell redox homeostasis (biological process, GO:0045454)
- BC_2157 (Bacilliredoxin BC_2157): involved in, ISS
- BC_4151 (Bacilliredoxin BC_4151): involved in, ISS

fatty acid elongation (biological process, GO:0030497)
- fabI: involved in, ISS

glycerol metabolic process (biological process, GO:0006071)
- glpK (Glycerol kinase): involved in, ISS

peptide metabolic process (biological process, GO:0006518)
- BC_0371 (N-succinyl-L-Arg/Lys racemase): involved in, IDA PMID:17603539

tetrapyrrole metabolic process (biological process, GO:0033013)
- tspO: involved in, IDA PMID:25635100

ATP binding (molecular function, GO:0005524)
- cshA: enables, ISS

NADP+ binding (molecular function, GO:0070401)
- fabI: enables, IDA PMID:20800575

NADPH-hemoprotein reductase activity (molecular function, GO:0003958)
- CYP102A5 (Bifunctional cytochrome P450/NADPH--P450 reductase): enables, EXP PMID:17945181

RNA binding (molecular function, GO:0003723)
- cshA: enables, ISS

RNA helicase activity (molecular function, GO:0003724)
- cshA: enables, ISS

UDP-4-amino-4-deoxy-L-arabinose:2-oxoglutarate transaminase activity (molecular function, GO:0099620)
- pat (L-glutamate:UDP-4-keto-6-deoxy-HexNAc C''-4-aminotransferase): enables, EXP PMID:25368324

adenosine deaminase activity (molecular function, GO:0004000)
- mtaD (5-methylthioadenosine/S-adenosylhomocysteine deaminase): enables, IDA PMID:23968233

amino-acid racemase activity (molecular function, GO:0047661)
- BC_0371: enables, IDA PMID:17603539

arylformamidase activity (molecular function, GO:0004061)
- kynB: enables, IDA PMID:14592712

enoyl-[acyl-carrier-protein] reductase (NADH) activity (molecular function, GO:0004318)
- fabI: enables, ISS; enables, IDA PMID:20800575

enoyl-[acyl-carrier-protein] reductase (NADPH) activity (molecular function, GO:0141148)
- fabI: enables, IDA PMID:20800575

glycerol kinase activity (molecular function, GO:0004370)
- glpK: enables, ISS

homoserine O-acetyltransferase activity (molecular function, GO:0004414)
- metAA (Homoserine O-acetyltransferase): enables, EXP PMID:28581482

identical protein binding (molecular function, GO:0042802)
- BC_0669 (Potassium channel domain-containing protein): enables, IPI with UniProtKB:Q81HW2 PMID:16467789; enables, IPI with UniProtKB:Q81HW2 PMID:17878296; enables, IPI with UniProtKB:Q81HW2 PMID:19098915
- fabI: enables, IPI with UniProtKB:Q81GI3 PMID:20800575
- tspO: enables, IPI with UniProtKB:Q81BL7 PMID:25635100

magnesium ion binding (molecular function, GO:0000287)
- BC_0371: enables, IDA PMID:17603539

metalloendopeptidase activity (molecular function, GO:0004222)
- colA: enables, EXP PMID:27588686

oxidoreductase activity, acting on diphenols and related substances as donors, oxygen as acceptor (molecular function, GO:0016682)
- qoxA: enables, IDA PMID:12805383

oxidoreductase activity, acting on paired donors, with incorporation or reduction of molecular oxygen, reduced flavin or flavoprotein as one donor, and incorporation of one atom of oxygen (molecular function, GO:0016712)
- CYP102A5: enables, EXP PMID:17945181

racemase and epimerase activity (molecular function, GO:0016854)
- BC_0371: enables, IDA PMID:17603539

small molecule binding (molecular function, GO:0036094)
- fabI: enables, EXP PMID:20800575

tetrapyrrole binding (molecular function, GO:0046906)
- tspO: enables, IDA PMID:25635100

trans-L-3-hydroxyproline dehydratase activity (molecular function, GO:0050346)
- BC_0905 (Trans-3-hydroxy-L-proline dehydratase): enables, EXP PMID:24980702
